# BRIX1

Organism: Homo sapiens
Source: miEAA, miRTarBase mature

microRNAs (94):
- hsa-miR-1200
- hsa-miR-1321
- hsa-miR-142-5p
- hsa-miR-1468-5p
- hsa-miR-1827
- hsa-miR-188-5p
- hsa-miR-3124-3p
- hsa-miR-3157-5p
- hsa-miR-3175
- hsa-miR-340-5p
- hsa-miR-34b-3p
- hsa-miR-3614-5p
- hsa-miR-3679-3p
- hsa-miR-3689d
- hsa-miR-3941
- hsa-miR-4251
- hsa-miR-4270
- hsa-miR-4324
- hsa-miR-4441
- hsa-miR-4643
- hsa-miR-466
- hsa-miR-4661-3p
- hsa-miR-4662a-3p
- hsa-miR-4667-3p
- hsa-miR-4672
- hsa-miR-4690-3p
- hsa-miR-4699-3p
- hsa-miR-4722-5p
- hsa-miR-4739
- hsa-miR-4756-5p
- hsa-miR-4789-3p
- hsa-miR-5088-3p
- hsa-miR-510-5p
- hsa-miR-512-5p
- hsa-miR-544b
- hsa-miR-548a-5p
- hsa-miR-548ab
- hsa-miR-548ad-5p
- hsa-miR-548ae-5p
- hsa-miR-548ak
- hsa-miR-548am-5p
- hsa-miR-548ap-5p
- hsa-miR-548aq-5p
- hsa-miR-548ar-5p
- hsa-miR-548as-5p
- hsa-miR-548au-5p
- hsa-miR-548av-5p
- hsa-miR-548ay-5p
- hsa-miR-548az-5p
- hsa-miR-548b-5p
- hsa-miR-548bb-5p
- hsa-miR-548c-5p
- hsa-miR-548d-5p
- hsa-miR-548h-5p
- hsa-miR-548i
- hsa-miR-548j-5p
- hsa-miR-548k
- hsa-miR-548l
- hsa-miR-548n
- hsa-miR-548o-5p
- hsa-miR-548t-5p
- hsa-miR-548w
- hsa-miR-548y
- hsa-miR-5585-3p
- hsa-miR-559
- hsa-miR-5590-3p
- hsa-miR-5685
- hsa-miR-577
- hsa-miR-627-3p
- hsa-miR-6500-3p
- hsa-miR-660-3p
- hsa-miR-665
- hsa-miR-6734-5p
- hsa-miR-6746-5p
- hsa-miR-6753-5p
- hsa-miR-6754-5p
- hsa-miR-6771-5p
- hsa-miR-6795-3p
- hsa-miR-6808-5p
- hsa-miR-6826-3p
- hsa-miR-6851-5p
- hsa-miR-6863
- hsa-miR-6866-3p
- hsa-miR-6878-5p
- hsa-miR-6880-5p
- hsa-miR-6887-3p
- hsa-miR-6893-5p
- hsa-miR-6894-5p
- hsa-miR-7-1-3p
- hsa-miR-7-2-3p
- hsa-miR-7113-5p
- hsa-miR-7847-3p
- hsa-miR-8054
- hsa-miR-940
